Organism: Drosophila melanogaster
Source: Alliance of Genome Resources disease annotations
Evidence codes: IEA electronic annotation

Associated genes (16):
- Egfr (Epidermal growth factor receptor): implicated via orthology, IEA based on ERBB3 (Hsa)
- Hml (Hemolectin): marker via orthology, IEA based on MUC2 (Hsa), MUC5AC (Hsa), MUC6 (Hsa)
- Nos (Nitric oxide synthase): marker via orthology, IEA based on NOS2 (Hsa)
- Ogg1 (8-oxoguanine DNA glycosylase): implicated via orthology, IEA based on OGG1 (Hsa)
- RunxA (Runt related A): implicated via orthology, IEA based on RUNX3 (Hsa)
- Tsp (Thrombospondin): marker via orthology, IEA based on THBS1 (Hsa)
- agt (O-6-alkylguanine-DNA alkyltransferase): implicated via orthology, IEA based on MGMT (Hsa) | marker via orthology, IEA based on MGMT (Hsa)
- run (runt): implicated via orthology, IEA based on RUNX3 (Hsa)
- RunxB (Runt related B): implicated via orthology, IEA based on RUNX3 (Hsa)
- Fas2 (Fasciclin 2): marker via orthology, IEA based on NCAM1 (Hsa)
- Xpd (Xeroderma pigmentosum D): implicated via orthology, IEA based on ERCC2 (Hsa)
- Muc11A (Mucin 11A): marker via orthology, IEA based on MUC1 (Hsa)
- sn (singed): marker via orthology, IEA based on FSCN1 (Hsa)
- Apc (APC-like): implicated via orthology, IEA based on APC (Hsa)
- Muc12Ea (Mucin 12Ea): marker via orthology, IEA based on MUC1 (Hsa)
- Apc2 (Adenomatous polyposis coli 2): implicated via orthology, IEA based on APC (Hsa)

Further genes annotated to more specific terms (43):
- Diap1 (Death-associated inhibitor of apoptosis 1)
- Mdr65 (Multi drug resistance 65)
- Med (Medea)
- Rac2 (Rac2)
- CG14507 (uncharacterized protein)
- Ance-3 (Ance-3)
- su(r) (suppressor of rudimentary)
- ci (cubitus interruptus)
- pyd (polychaetoid)
- Mdr50 (Multi drug resistance 50)
- Ugt49B2 (UDP-glycosyltransferase family 49 member B2)
- spok (spookier)
- Jra (Jun-related antigen)
- Ddr (Discoidin domain receptor)
- XRCC1 (XRCC1)
- spo (spook)
- Ance-5 (Ance-5)
- Ance-4 (Ance-4)
- CCKLR-17D3 (Cholecystokinin-like receptor at 17D3)
- tsr (twinstar)
- smal (smoke alarm)
- Diap2 (Death-associated inhibitor of apoptosis 2)
- ptc (patched)
- Gpxl (Glutathione peroxidase-like)
- LRP1 (LDL receptor protein 1)
- Ance (Angiotensin converting enzyme)
- CCKLR-17D1 (Cholecystokinin-like receptor at 17D1)
- Axn (Axin)
- Ance-2 (Ance-2)
- Ugt302K1 (UDP-glycosyltransferase family 302 member K1)
- Acer (Angiotensin-converting enzyme-related)
- Ugt35C1 (UDP-glycosyltransferase family 35 member C1)
- hyd (hyperplastic discs)
- CG10226 (uncharacterized protein)
- rictor (rapamycin-insensitive companion of Tor)
- CG6873 (uncharacterized protein)
- Arp3 (Actin-related protein 3)
- Calr (Calreticulin)
- Cdk1 (Cyclin-dependent kinase 1)
- CG4332 (uncharacterized protein)
- Mdr49 (Multi drug resistance 49)
- Keap1 (Keap1)
- Rac1 (Rac1)

Disease: gallbladder disease
A gastrointestinal system disease that is located in the gallbladder.
Identifier: DOID:0060262
Synonyms: gall bladder disease; Gall Bladder Diseases; gallbladder diseases
Parent terms: is a biliary tract disease
Child terms with annotated genes: cholelithiasis (12); opisthorchiasis (1); Gallbladder Neoplasms (34); Gallbladder Disease 1 (4)
